Organism: Mus musculus
Source: miEAA, GO Annotations mature

microRNAs (1):
- mmu-miR-467b-5p

microRNA set: negative regulation of chemokine (C-X-C motif) ligand 2 production (GO:2000342)
